Organism: Mus musculus
Source: miEAA, GO Annotations indirect mature

microRNAs (106):
- mmu-miR-743b-3p
- mmu-miR-7013-3p
- mmu-miR-182-5p
- mmu-miR-3097-3p
- mmu-miR-5098
- mmu-miR-199a-5p
- mmu-miR-148b-3p
- mmu-miR-466d-5p
- mmu-miR-297a-5p
- mmu-miR-1192
- mmu-miR-34b-5p
- mmu-miR-467f
- mmu-miR-539-3p
- mmu-miR-425-5p
- mmu-miR-7b-5p
- mmu-miR-203-3p
- mmu-let-7e-5p
- mmu-miR-495-3p
- mmu-miR-325-3p
- mmu-miR-743a-3p
- mmu-miR-151-3p
- mmu-miR-1894-5p
- mmu-miR-339-5p
- mmu-miR-181a-5p
- mmu-miR-542-3p
- mmu-miR-467h
- mmu-miR-96-5p
- mmu-miR-760-5p
- mmu-miR-677-5p
- mmu-miR-148a-3p
- mmu-miR-15a-5p
- mmu-miR-3064-5p
- mmu-miR-717
- mmu-let-7b-5p
- mmu-miR-329-3p
- mmu-miR-466l-5p
- mmu-miR-686
- mmu-miR-690
- mmu-miR-26a-5p
- mmu-miR-24-3p
- mmu-miR-669f-3p
- mmu-miR-152-3p
- mmu-miR-467b-5p
- mmu-miR-212-5p
- mmu-miR-706
- mmu-miR-324-3p
- mmu-miR-466f-3p
- mmu-miR-1912-3p
- mmu-miR-466i-5p
- mmu-miR-377-3p
- mmu-miR-669c-3p
- mmu-miR-758-3p
- mmu-miR-9-5p
- mmu-miR-3100-3p
- mmu-miR-30e-5p
- mmu-miR-16-5p
- mmu-miR-466k
- mmu-miR-3067-5p
- mmu-miR-494-3p
- mmu-miR-466i-3p
- mmu-miR-190a-5p
- mmu-miR-669n
- mmu-miR-301b-3p
- mmu-miR-362-3p
- mmu-miR-337-3p
- mmu-miR-1929-5p
- mmu-miR-692
- mmu-miR-466q
- mmu-miR-451a
- mmu-miR-374c-5p
- mmu-miR-21a-5p
- mmu-miR-137-3p
- mmu-miR-1960
- mmu-miR-124-5p
- mmu-miR-541-5p
- mmu-miR-216b-5p
- mmu-miR-149-5p
- mmu-miR-381-3p
- mmu-miR-466l-3p
- mmu-miR-124-3p
- mmu-miR-3065-5p
- mmu-miR-126a-5p
- mmu-miR-297b-5p
- mmu-miR-297c-5p
- mmu-miR-467e-5p
- mmu-miR-129-5p
- mmu-miR-1896
- mmu-miR-3473c
- mmu-miR-17-5p
- mmu-miR-218-5p
- mmu-miR-129-1-3p
- mmu-miR-216a-5p
- mmu-miR-5101
- mmu-miR-136-5p
- mmu-miR-592-5p
- mmu-miR-362-5p
- mmu-miR-3964
- mmu-miR-129-2-3p
- mmu-miR-223-3p
- mmu-miR-3085-3p
- mmu-miR-694
- mmu-miR-338-5p
- mmu-miR-3108-5p
- mmu-miR-540-3p
- mmu-miR-340-5p
- mmu-miR-155-5p

microRNA set: cell adhesion molecule binding (GO:0050839)
